GO term: protein linear polyubiquitination
Species: Homo sapiens
Database: Gene Ontology annotations
Description: A protein ubiquitination process in which a linear polymer of ubiquitin, formed by the amino-terminal methionine (M1) of one ubiquitin molecule and by the carboxy-terminal glycine (G76) of the next, is added to a protein.
Identifier: GO:0097039
Parent terms: is a protein polyubiquitination
Aspect: biological process
Evidence codes: IBA biological aspect of ancestor; IDA direct assay

Genes annotated directly (3):
- RBCK1 (RANBP2-type and C3HC4-type zinc finger containing 1): involved in, IDA PMID:21455173; IDA PMID:21455180; IDA PMID:21455181; IDA PMID:23453807
- RNF31 (ring finger protein 31): involved in, IDA PMID:21455173; IDA PMID:21455180; IDA PMID:21455181; IDA PMID:23453807; 5 more
- SHARPIN (SHANK associated RH domain interactor): involved in, IDA PMID:21455173; IDA PMID:21455180; IDA PMID:21455181
